microRNA set: VPREB1
Species: Homo sapiens
Database: miEAA, miRTarBase mature

microRNAs (12):
hsa-miR-1236-3p, hsa-miR-26b-5p, hsa-miR-3181, hsa-miR-3944-3p, hsa-miR-3960, hsa-miR-4467, hsa-miR-4750-5p, hsa-miR-5581-3p, hsa-miR-6499-5p, hsa-miR-6865-3p, hsa-miR-8072, hsa-miR-877-3p
